Organism: Homo sapiens
Source: Enrichr library Rummagene transcription factors
Set type: gene sets mined from supplementary tables of open-access papers
Resource: https://rummagene.com/

Genes (49):
SNRPG, PRB2, TMEM131, SLC16A1, IFNA16, CD33, IFNA13, SLCO2B1, MYL4, TSPAN31, IFNA2, SNRPGP15, SAMSN1, IFNA14, XBP1, PRKX, PRH2, SMNDC1, IFNA1, IFNA5, PRKY, LCORL, RFC2, STAT1, PRB1,
RPE, PRB4, UBE2S, IFNA7, IFNA17, PRB3, IFNA10, VIPR1, PRH1, ZMYND8, SREK1, SMCHD1, SRPK1, IFNA4, IFNA8, LASP1, RPEL1, SIGLEC6, IFNA21, IFNA6, SERF2, PPP1R9A, SARAF, TRIP13

Gene set: PMC2753593-1755-8794-2-59-S4.xls-SuppFile2-IRF8 IRF8
Study: PMC2753593
